Organism: Homo sapiens
Source: Enrichr library DisGeNET
Set type: genes associated with a disease
Resource: https://www.disgenet.org

Genes (213):
ANXA5, CCR7, ABCB1, MMP2, SF3B1, MAPK8, ALOX5, SOCS3, IDH2, LIF, SMAD1, SFTPA1, ABCC1, BMI1, IL2, CDKN2B, SET, CNTNAP1, RHOA, CCND1, HOXA5, CSF2, MIR21, MSI2, TET2,
CBL, TERF1, MIR328, GATA2, EIF3A, SMARCB1, TFAP2A, PTPN1, LHX4, FANCB, MBD2, HRAS, APAF1, ABL1, AKR1C3, TSC1, RBM15, EVPL, ADAR, OPN1SW, IL5, PCNT, YWHAE, OPRK1, PRDM2,
CCND2, ETS2, MTG1, RALGAPB, GFI1B, RAF1, HES1, GNL3, JAK2, SLC25A1, SLC3A2, EPO, ARHGEF1, WT1, CXCR4, SRC, IDH1, CREBBP, DCC, MAPK9, HMGA2, BCL2L1, SPINK1, SLCO6A1, BAX,
FHIT, CALCA, MYC, CDKN1B, HOXA9, FUT1, NCF1, IL6, CDK2, CDCP1, RAC1, RUNX1, NPM1, IGLC1, IL1B, MDM4, CD9, PROM1, MME, ETV6, MBNL3, DLL1, AKAP12, GSK3B, ATM,
ATN1, BCL10, ITGB2, LOC102724334, VPREB1, H2AX, CDH1, SIPA1, EP300, MPL, CD34, ETS1, CFC1, PTPA, TBC1D9, GYPA, BCR, CDKN1C, YY1, TRBV20OR9-2, LEPR, ESPL1, PCBP2, GATA1, PSMB6,
SHH, HNRNPK, KIT, MDM2, ASXL1, PHGDH, CIP2A, MYB, FGFR1, CIB1, EIF4E, HOXA4, MIR150, BCL2, ARHGAP24, MARCKSL1, MECOM, ZHX2, HLA-DRB1, IKZF1, TRH, TKTL1, BSPH1, ROS1, BCL11B,
CEBPA, IFNA1, NUDCD1, CDCA7, WLS, LBX1, MIR17HG, IGH, CDR3, HSP90AA1, SLC25A3, RBP2, GSTK1, HIC1, AURKA, A2ML1, FOXO3, DAPK1, PDLIM5, MTTP, ICAM1, CD33, LYZ, LTBR, CDK6,
SUZ12, MMP9, HSPA4, TP53, IGF2, MPO, FIP1L1, SH2B3, PPP2R2B, H2BC12L, IFNA13, PRKDC, CSF3R, FLT3, IGF1, CEBPD, IRF8, NUP98, BIRC5, RBM45, EBF2, TP73, UNG, CXCL12, LBR,
SGSM3, HMOX1, PDGFRB, AICDA, CDKN2A, NRAS, BACH2, BMAL1, PAFAH1B1, MSH3, ZNF423, EN2, PRAME

Set: Blast Phase
